Disease: focal segmental glomerulosclerosis 1
Species: Mus musculus
Database: Alliance of Genome Resources disease annotations
Description: A focal segmental glomerulosclerosis that has material basis in an autosomal dominant mutation of the ACTN4 gene on chromosome 19q13.2.
Identifier: DOID:0111128
Synonyms: focal sclerosis with hyalinosis; FSGS1
Parent terms: is a autosomal dominant disease; is a focal segmental glomerulosclerosis
Evidence codes: IEA electronic annotation; TAS traceable author statement

Associated genes (5):
- Ace (angiotensin I converting enzyme): implicated via orthology, IEA based on Ace (Rno)
- Actn1 (actinin, alpha 1): implicated via orthology, IEA based on Actn (Dme)
- Actn2 (actinin alpha 2): implicated via orthology, IEA based on Actn (Dme)
- Actn3 (actinin alpha 3): implicated via orthology, IEA based on Actn (Dme)
- Actn4 (actinin alpha 4): implicated via orthology, IEA based on ACTN4 (Hsa), Actn (Dme) | implicated, TAS (Actn4<tm1Mrpk>) PMID:12782671

Shown not to apply (1):
- Plaur (plasminogen activator, urokinase receptor): not implicated, TAS (Tg(CMV-Plaur*)19Lbh) PMID:25354239
